Organism: Bos taurus
Source: Gene Ontology annotations
Aspect: biological process
Evidence codes: IEA electronic annotation; ISS sequence or structural similarity

Genes annotated directly (2):
- C3 (complement C3): involved in, ISS; IEA
- THRSP (thyroid hormone responsive): involved in, IEA

Further genes annotated to more specific terms (15):
GH1 SIK1 GPLD1 CTDNEP1 SLC27A1 CNEP1R1 NR1H3 LDLR PLIN5 MIR29B-2 SCARB1 SREBF1 TMX1 SIRT1 KAT5

GO term: regulation of triglyceride biosynthetic process
Any process that modulates the rate, frequency, or extent of triglyceride biosynthesis. Triglyceride biosynthesis is the collection of chemical reactions and pathways resulting in the formation of triglyceride, any triester of glycerol.
Identifier: GO:0010866
Synonyms: regulation of triacylglycerol biosynthetic process
Parent terms: is a regulation of lipid biosynthetic process; is a regulation of triglyceride metabolic process
Regulates: regulates triglyceride biosynthetic process
Child terms with annotated genes: positive regulation of triglyceride biosynthetic process (12); negative regulation of triglyceride biosynthetic process (3)
